hypoxanthine dehydrogenase activity
Sus scrofa, Gene Ontology annotations

Catalysis of the reaction: hypoxanthine + NAD+ + H2O = xanthine + NADH + H+.

Identifier: GO:0070674
Parent terms: is a oxidoreductase activity, acting on CH or CH2 groups, NAD or NADP as acceptor
Aspect: molecular function
Evidence codes: IEA electronic annotation

Genes annotated directly (1):
- XDH (xanthine dehydrogenase): enables, IEA
